Organism: Homo sapiens
Source: Enrichr library PFOCR Pathways 2023
Set type: genes read from a pathway figure of a published paper
Resource: https://pfocr.wikipathways.org/

Genes (17):
CD14 DUSP1 EGR1 FOS IRAK1 IRAK4 JUN MYD88 NLK NOX1 NOX4 PTEN RAC1 TLR4 TRADD TRAF2 TRAF6

Gene list: PMC7407918 F3
Study: PMC7407918
